Organism: Mus musculus
Source: Gene Ontology annotations
Aspect: biological process
Evidence codes: IDA direct assay; IEA electronic annotation; IMP mutant phenotype; ISO sequence orthology; ISS sequence or structural similarity

Genes annotated directly (10):
- Bmal1 (basic helix-loop-helix ARNT like 1): involved in, IMP PMID:19605937; IMP PMID:22653727; ISO
- Bmal2 (basic helix-loop-helix ARNT like 2): involved in, IMP PMID:19605937; IEA; ISO
- Btrc (beta-transducin repeat containing protein): involved in, IMP PMID:18782782; IEA
- Clock (clock circadian regulator): involved in, IMP PMID:22653727; IEA; ISO
- Fbxw11 (F-box and WD-40 domain protein 11): involved in, IMP PMID:18782782; IEA
- Kat5 (K(lysine) acetyltransferase 5): involved in, IDA PMID:31294688
- Nkx2-1 (NK2 homeobox 1): involved in, IMP PMID:22356123
- Rora (RAR-related orphan receptor alpha): involved in, IDA PMID:22753030
- Rorc (RAR-related orphan receptor gamma): involved in, IDA PMID:22753030
- Thrap3 (thyroid hormone receptor associated protein 3): involved in, ISS; IEA; ISO

Genes annotated directly: involved in, ISO (4):
Mtnr1b, Nr1d1, Prkg1, Timeless

Complexes and other annotated entities (1):
- CLOCK-BMAL1 transcription complex: involved in, IMP PMID:22653727

Further genes annotated to more specific terms (16):
- Ptger1 (prostaglandin E receptor 1 (subtype EP1))
- Adora2a (adenosine A2a receptor)
- Ghrh (growth hormone releasing hormone)
- Casp1 (caspase 1)
- Ptger2 (prostaglandin E receptor 2 (subtype EP2))
- Ptger4 (prostaglandin E receptor 4 (subtype EP4))
- Alb (albumin)
- Opn4 (opsin 4 (melanopsin))
- Ptger3 (prostaglandin E receptor 3 (subtype EP3))
- Nlgn1 (neuroligin 1)
- Nps (neuropeptide S)
- Pmch (pro-melanin-concentrating hormone)
- Ghrl (ghrelin)
- Ghrhr (growth hormone releasing hormone receptor)
- Uts2 (urotensin 2)
- Uts2r (urotensin 2 receptor)

GO term: positive regulation of circadian rhythm
Any process that activates or increases the frequency, rate or extent of a circadian rhythm behavior.
Identifier: GO:0042753
Synonyms: up regulation of circadian rhythm; up-regulation of circadian rhythm; upregulation of circadian rhythm
Parent terms: is a regulation of circadian rhythm; is a positive regulation of biological process
Regulates: positively regulates circadian rhythm
Child terms with annotated genes: positive regulation of circadian sleep/wake cycle, wakefulness (5); positive regulation of circadian sleep/wake cycle, sleep (14)
